Organism: Mus musculus
Source: Alliance of Genome Resources disease annotations
Evidence codes: IEA electronic annotation

Associated genes (1):
- Coa8 (cytochrome c oxidase assembly factor 8): implicated via orthology, IEA based on COA8 (Hsa), Coa8 (Dme)

Disease: mitochondrial complex IV deficiency nuclear type 17
A COX deficiency, benign infantile mitochondrial myopathy that has material basis in homozygous or compound heterozygous mutation in the COA8 gene on chromosome 14q32.33.
Identifier: DOID:0070502
Synonyms: COA8-RELATED CONDITION; MC4DN17
Parent terms: is a autosomal recessive disease; is a COX deficiency, benign infantile mitochondrial myopathy
